Organism: Homo sapiens
Source: Harmonizome dataset DISEASES Text-mining Gene-Disease Association Evidence Scores
Set type: disease
Association: gene-disease associations from automated text-mining of biomedical literature
Measurement: association by text-mining

Genes (15):
- PRRT2 (proline rich transmembrane protein 2)
- CEMIP2 (cell migration inducing hyaluronidase 2)
- SCN2A (sodium voltage-gated channel alpha subunit 2)
- KCNQ2 (potassium voltage-gated channel subfamily Q member 2)
- KCNQ3 (potassium voltage-gated channel subfamily Q member 3)
- KCNT1 (potassium sodium-activated channel subfamily T member 1)
- VRK2 (VRK serine/threonine kinase 2)
- ATP1A2 (ATPase Na+/K+ transporting subunit alpha 2)
- PNPO (pyridoxamine 5'-phosphate oxidase)
- PNKD (PNKD metallo-beta-lactamase domain containing)
- ATP1A3 (ATPase Na+/K+ transporting subunit alpha 3)
- SCN3A (sodium voltage-gated channel alpha subunit 3)
- SCN8A (sodium voltage-gated channel alpha subunit 8)
- SCN1A (sodium voltage-gated channel alpha subunit 1)
- KCNQ1 (potassium voltage-gated channel subfamily Q member 1)

Set: benign familial infantile epilepsy
An infancy electroclinical syndrome that is characterized by convulsions, with onset at age 3 to 12 months. (Human Disease Ontology, DOID_0060169)
